Organism: Homo sapiens
Source: miEAA, miRPathDB GO Biological process mature

microRNAs (1):
- hsa-miR-95-5p

microRNA set: floor plate development
